Organism: Drosophila melanogaster
Source: Gene Ontology annotations
Aspect: biological process
Evidence codes: IBA biological aspect of ancestor

Genes annotated directly (1):
- CG5445 (uncharacterized protein): involved in, IBA

GO term: negative regulation of type I interferon production
Any process that stops, prevents, or reduces the frequency, rate, or extent of type I interferon production. Type I interferons include the interferon-alpha, beta, delta, episilon, zeta, kappa, tau, and omega gene families.
Identifier: GO:0032480
Synonyms: down regulation of type I interferon production; down-regulation of type I interferon production; downregulation of type I interferon production; negative regulation of type I IFN production
Parent terms: is a negative regulation of cytokine production; is a regulation of type I interferon production
Regulates: negatively regulates type I interferon production
